Organism: Caenorhabditis elegans
Source: Gene Ontology annotations
Aspect: cellular component
Evidence codes: IBA biological aspect of ancestor

Genes annotated directly (1):
- snx-1 (PX domain-containing protein): part of, IBA

GO term: retromer, tubulation complex
The dimeric subcomplex of the retromer, believed to be peripherally associated with the membrane. This dimeric complex is responsible for remodeling endosomal membranes to form a tube-structure to which cargo molecules are selected for recycling. The budding yeast complex comprises Vps5p and Vps17p, and may contain multiple copies of a Vps5p/Vps17p dimer. The mammalian complex contains SNX1 or SNX2 dimerized with SNX5 or SNX6.
Identifier: GO:0030905
Synonyms: heterodimeric membrane-deforming retromer subcomplex; retromer complex, outer shell; SNX-BAR dimer
Parent terms: is a membrane protein complex; part of retromer complex
